Gene list: TG(16:0/20:3n6/24:1(15Z))
Species: Homo sapiens
Database: Harmonizome dataset HMDB Metabolites of Enzymes
Link: http://www.hmdb.ca/metabolites/HMDB44345
Set type: metabolite
Association: protein-metabolite associations by manual literature curation
Measurement: association by literature curation

Genes (34):
- APOA1 (apolipoprotein A1)
- APOA4 (apolipoprotein A4)
- APOA5 (apolipoprotein A5)
- APOB (apolipoprotein B)
- APOC3 (apolipoprotein C3)
- APOE (apolipoprotein E)
- CD36 (CD36 molecule (CD36 blood group))
- CEL (carboxyl ester lipase)
- CES1 (carboxylesterase 1)
- CETP (cholesteryl ester transfer protein)
- CPT1A (carnitine palmitoyltransferase 1A)
- CPT1B (carnitine palmitoyltransferase 1B)
- CPT2 (carnitine palmitoyltransferase 2)
- DGAT1 (diacylglycerol O-acyltransferase 1)
- DGAT2 (diacylglycerol O-acyltransferase 2)
- LIPA (lipase A, lysosomal acid type)
- LIPC (lipase C, hepatic type)
- LIPE (lipase E, hormone sensitive type)
- LIPF (lipase F, gastric type)
- LIPG (lipase G, endothelial type)
- LPL (lipoprotein lipase)
- MGLL (monoglyceride lipase)
- MOGAT1 (monoacylglycerol O-acyltransferase 1)
- MOGAT2 (monoacylglycerol O-acyltransferase 2)
- MOGAT3 (monoacylglycerol O-acyltransferase 3)
- MTTP (microsomal triglyceride transfer protein)
- P4HB (prolyl 4-hydroxylase subunit beta)
- PLB1 (phospholipase B1)
- PNLIP (pancreatic lipase)
- PNLIPRP1 (pancreatic lipase related protein 1)
- PNLIPRP2 (pancreatic lipase related protein 2 (gene/pseudogene))
- PNPLA3 (patatin like domain 3, 1-acylglycerol-3-phosphate O-acyltransferase)
- PNPLA4 (patatin like domain 4, phospholipase and triacylglycerol lipase)
- SLC27A1 (solute carrier family 27 member 1)
